microRNA set: NRN1
Species: Homo sapiens
Database: miEAA, miRTarBase mature

microRNAs (9):
- hsa-miR-130b-5p
- hsa-miR-182-5p
- hsa-miR-25-3p
- hsa-miR-26b-5p
- hsa-miR-28-5p
- hsa-miR-4753-3p
- hsa-miR-6817-3p
- hsa-miR-6873-3p
- hsa-miR-7110-3p
